Retinal Dystrophies
Homo sapiens, Enrichr library DisGeNET

Set type: genes associated with a disease
Resource: https://www.disgenet.org

Genes (177):
GDF6, MYO7A, RHO, COL4A1, RPGRIP1L, PNPLA6, GNAT2, INVS, CEP41, ERG, POMGNT2, CFAP410, BBS10, TMEM216, PRPH2, CEP164, PCYT1A, ARL2BP, COL18A1, LRP2, TST, PEX26, AHI1, GRN, CEP120,
IFT140, BBS4, CEP290, INPP5E, CNGB1, RS1, BBS7, LRAT, VSX2, CDHR1, RDH8, EPO, TMEM67, RCBTB1, RIMS1, TUB, RNF113A, POMK, TTLL5, EYS, ZNF674, CC2D2A, PEX16, ADGRV1, SPATA7,
PRPH, GUCY2D, CRX, CRB1, BRAT1, ADIPOR1, PLXNA2, MIR204, MKS1, MRGPRX1, OTX2, IFT54, CFAP418, RBP4, NPHP4, HGSNAT, FZD4, GPR166P, GRID2, ZDHHC24, NR2E3, LARGE1, B3GALNT2, ADH7, PCARE,
TUBGCP6, IMPG2, PGAP1, SIX6, PITPNM3, POMT2, CLRN1, GPBAR1, PEX10, POMGNT1, CRPPA, TMEM231, OXER1, USH2A, GUCA1A, FGF2, PDE6B, CNGA3, VN1R17P, RLBP1, NRL, TOPORS, B4GAT1, FAM161A, CDKL5,
BBS1, RDH11, PAX6, AGFG1, SDCCAG8, EFEMP1, IQCB1, LCA5, HRAS, PRPF31, RPGRIP1, AIPL1, PABPN1, STATH, CDH23, MRGPRX3, HACE1, ITM2B, TMEM237, RAB28, KCNV2, HTT, CERKL, HSD17B6, LAMA1,
RAX2, GUCA1B, GAST, PRPS1, MRGPRX4, DRAM2, FKTN, SLC19A1, PCDH15, GPR151, RP1, PROM1, NEUROD1, CNGA1, NPHP3, BMP4, ACBD5, ROM1, CRB2, IFT172, SUCNR1, FKRP, GSS, ZNF423, POMT1,
ABHD12, SOX2, LGR6, GPRC6A, NPTX2, RBP3, DAG1, DTHD1, MFSD8, WDR19, RPE65, RP2, ABCA4, MERTK, RXYLT1, C1QTNF5, NPHP1, RPGR, BEST1, PRPF8, TMEM138, RDH12, IFT122, PAX2, LPAR3,
ACO2, VPS13B
